microRNA set: GO0035094 response to nicotine
Species: Rattus norvegicus
Database: miEAA, miRWalk GO mature

microRNAs (16):
- rno-let-7e-5p
- rno-miR-494-3p
- rno-miR-29b-3p
- rno-miR-15b-5p
- rno-miR-664-3p
- rno-let-7e
- rno-miR-16-5p
- rno-let-7a-5p
- rno-miR-125a-5p
- rno-miR-290
- rno-miR-292-5p
- rno-miR-132-3p
- rno-miR-338-3p
- rno-let-7d-5p
- rno-miR-1-3p
- rno-miR-122-5p
